Organism: Homo sapiens
Source: SynGO

Annotated genes (5):
- SYNPO (synaptopodin): PMID 25164660 (cultneuron, em, confocal, generic, optical, knockout, antibody)
- MYO5A (myosin VA): PMID 21151132 (intacttissue, cultneuron, confocal, 2photon, knockout, overexpression)
- FZD9 (frizzled class receptor 9): PMID 27402827 (cultneuron, confocal, overexpression)
- WNT5A (Wnt family member 5A): PMID 27402827 (cultneuron, confocal, overexpression)
- GRID2IP (Grid2 interacting protein): PMID 18509461 (intacttissue, patchclamp, knockout)

Synaptic term: regulation of postsynaptic cytosolic calcium levels
GO term: GO:0099566
